CD34+ lympho-myeloid progenitor cell, Bone marrow
Homo sapiens, CellMarker 2.0

Papers: Hematopoietic differentiation is characterized by a transient peak of entropy at a single-cell level. BMC biology 2022 (PMID 35260165)
Tissue: Bone marrow
Condition: normal

Marker genes (1):
- DNTT (DNA nucleotidylexotransferase): experiment (PMID 35260165)
